Organism: Mus musculus
Source: PanglaoDB
Organ: GI tract
Germ layer: Endoderm

Canonical markers (8):
Anpep, Chrm3, Egfr, Kcnq1, Lep, Lgr5, Prkcz, Rab3d

Other markers (1):
Bhlha15

Cell type: Gastric chief cells
